Gene set: LINC01046
Species: Homo sapiens
Database: Enrichr library lncHUB lncRNA Co-Expression
Set type: genes whose expression correlates most with the named gene across public RNA-seq samples
Resource: https://amp.pharm.mssm.edu/lnchub/

Genes (100):
- TFDP2 (transcription factor Dp-2)
- CBFA2T3 (CBFA2/RUNX1 partner transcriptional co-repressor 3)
- CD99 (CD99 molecule (Xg blood group))
- STAG3 (STAG3 cohesin complex component)
- HMHB1 (histocompatibility minor HB-1)
- RAG1 (recombination activating 1)
- C17orf67 (chromosome 17 open reading frame 67)
- CD8A (CD8 subunit alpha)
- ZAP70 (zeta chain of T cell receptor associated protein kinase 70)
- OR10R2 (olfactory receptor family 10 subfamily R member 2)
- NAT14 (N-acetyltransferase 14 (putative))
- PSMB11 (proteasome subunit beta 11)
- SH2D1A (SH2 domain containing 1A)
- CD3D (CD3 delta subunit of T-cell receptor complex)
- STMN1 (stathmin 1)
- DEF6 (DEF6 guanine nucleotide exchange factor)
- TBC1D10C (TBC1 domain family member 10C)
- DNTT (DNA nucleotidylexotransferase)
- DGKA (diacylglycerol kinase alpha)
- ADA (adenosine deaminase)
- GMFG (glia maturation factor gamma)
- PPP2R3B (protein phosphatase 2 regulatory subunit B''beta)
- ARHGAP4 (Rho GTPase activating protein 4)
- MTRFR (mitochondrial translation release factor in rescue)
- PITPNM2 (phosphatidylinositol transfer protein membrane associated 2)
- UHRF1 (ubiquitin like with PHD and ring finger domains 1)
- HMGB2 (high mobility group box 2)
- AIF1 (allograft inflammatory factor 1)
- H1-10 (H1.10 linker histone)
- USP20 (ubiquitin specific peptidase 20)
- TESPA1 (thymocyte expressed, positive selection associated 1)
- GRAP2 (GRB2 related adaptor protein 2)
- ARPP21 (cAMP regulated phosphoprotein 21)
- RAG2 (recombination activating 2)
- SEPTIN1 (septin 1)
- SMPD3 (sphingomyelin phosphodiesterase 3)
- FBXL12 (F-box and leucine rich repeat protein 12)
- VAV1 (vav guanine nucleotide exchange factor 1)
- CD1B (CD1b molecule)
- CXorf65 (chromosome X open reading frame 65)
- CD7 (CD7 molecule)
- FOXR1 (forkhead box R1)
- CCR9 (C-C motif chemokine receptor 9)
- CD6 (CD6 molecule)
- PTPRCAP (protein tyrosine phosphatase receptor type C associated protein)
- LCK (LCK proto-oncogene, Src family tyrosine kinase)
- NEURL2 (neuralized E3 ubiquitin protein ligase 2)
- ARHGAP15 (Rho GTPase activating protein 15)
- SIT1 (signaling threshold regulating transmembrane adaptor 1)
- CD2 (CD2 molecule)
- THEMIS (thymocyte selection associated)
- CD247 (CD247 molecule)
- ACAP1 (ArfGAP with coiled-coil, ankyrin repeat and PH domains 1)
- CEP128 (centrosomal protein 128)
- GPSM3 (G protein signaling modulator 3)
- APBB1IP (amyloid beta precursor protein binding family B member 1 interacting protein)
- NFATC3 (nuclear factor of activated T cells 3)
- TBATA (thymus, brain and testes associated)
- CD1D (CD1d molecule)
- TRAT1 (T cell receptor associated transmembrane adaptor 1)
- SASH3 (SAM and SH3 domain containing 3)
- UBASH3A (ubiquitin associated and SH3 domain containing A)
- RAC2 (Rac family small GTPase 2)
- PRMT7 (protein arginine methyltransferase 7)
- CD1A (CD1a molecule)
- ELOVL4 (ELOVL fatty acid elongase 4)
- E2F2 (E2F transcription factor 2)
- ADAMTS17 (ADAM metallopeptidase with thrombospondin type 1 motif 17)
- SH2D7 (SH2 domain containing 7)
- PVRIG (PVR related immunoglobulin domain containing)
- CD1E (CD1e molecule)
- CD8B2 (CD8B family member 2)
- LAT (linker for activation of T cells)
- TRAF3IP3 (TRAF3 interacting protein 3)
- CD3G (CD3 gamma subunit of T-cell receptor complex)
- CD3E (CD3 epsilon subunit of T-cell receptor complex)
- TCF7 (transcription factor 7)
- ARL5C (ARF like GTPase 5C)
- MZB1 (marginal zone B and B1 cell specific protein)
- TMIGD2 (transmembrane and immunoglobulin domain containing 2)
- PTPN7 (protein tyrosine phosphatase non-receptor type 7)
- CD1C (CD1c molecule)
- RNASEH2B (ribonuclease H2 subunit B)
- LTB (lymphotoxin beta)
- CERKL (CERK like autophagy regulator)
- TMEM131L (transmembrane 131 like)
- SIVA1 (SIVA1 apoptosis inducing factor)
- C12orf42 (chromosome 12 open reading frame 42)
- LEF1 (lymphoid enhancer binding factor 1)
- FLT3LG (fms related receptor tyrosine kinase 3 ligand)
- CDKN2D (cyclin dependent kinase inhibitor 2D)
- SLAMF1 (signaling lymphocytic activation molecule family member 1)
- ATP6AP1L (ATPase H+ transporting accessory protein 1 like (pseudogene))
- CD8B (CD8 subunit beta)
- CARMIL2 (capping protein regulator and myosin 1 linker 2)
- BCL11B (BCL11 transcription factor B)
- PTCRA (pre T cell antigen receptor alpha)
- ACSF3 (acyl-CoA synthetase family member 3)
- SH3TC1 (SH3 domain and tetratricopeptide repeats 1)
- NEIL3 (nei like DNA glycosylase 3)
